Organism: Homo sapiens
Source: ChEA3 tissue library, heart
Content: genes co-expressed with the factor in samples of this tissue

Co-expressed genes (300):
FRRS1L, TAF1, MOCS3, RP11-43F13.1, ERCC4, ZNF345, GTF2IP13, ZNF583, EFCAB11, ADAT1, RP11-726G1.1, PDZK1, SASH3, SSUH2, PARP16, SIGLEC14, CALML3, DNM1P51, ZNF544, PTRH1, CPEB2, TSPEAR, RP11-586D19.1, SLC19A3, NBPF20,
ZNF765, CSAD, GTF2H2, DUSP19, CCDC180, APOBEC3G, C16orf95, DNAL1, KRT15, RP11-451G4.2, PSD4, EPB41L4A, CHMP4A, NBPF26, CTD-3105H18.18, RFLNB, DCDC1, CEP41, TMEM191C, FBXO24, FMNL1, SMURF1, MST1, MYL6B, CD101,
RP11-212P7.1, KCNJ10, PRELID3A, PPP2R2B, TYW3, DDX25, PLEKHA2, PSMG3, TONSL, TNFRSF9, MDS2, GCNT3, GPN2, TOMM40, PLEKHD1, TMF1, RRP8, KCNC2, PAAF1, MAGIX, SLC35E3, SEC14L6, AAMDC, THADA, ZNF566,
ATP10B, NAV3, ISG20, CATSPERG, RP11-484L7.2, RIMS1, C12orf76, HEXA, FAM111A, SLC26A8, SLIRP, USP54, OTOA, EPHA5, GLE1, GADL1, DCAF16, ANKRD36B, KLF2P4, WSCD1, NME6, KRAS, ZBTB40, ZNF83, ZNF585A,
SGK3, B3GALT1, CCDC125, ACTG1P9, A1BG, FAM90A24, FAM157A, ZNF320, ADARB1, ADH4, ZNF440, NIBAN3, COQ7, VPS9D1, SANBR, TYW5, RGS8, RPS6KA5, EVPL, WIPF1, RP11-52B19.10, ZNF677, PDPR, MAP3K15, SLC27A5,
PRDM7, RAET1E, SLC71A3P, ZNF154, NFATC2IP, C5AR2, MME, TRPV1, RBMXL1, ZNF556, MARCHF8, TAF8, WTIP, NOS2P3, ZNF486, NTRK3, IQANK1, COX16, AP1S3, CCDC200, ACBD7, UPP2, AP003068.18, BRI3BP, TSSK1A,
TRIM56, SCIMP, CFAP74, ZNF419, HLA-DQB1, MAP1LC3C, GALR1, KB-1980E6.2, NFATC3, MRI1, UBE2Q2P2, SMCR8, FUT3, RP11-386I23.1, HMGB1P8, HEATR5A, LAX1, PKD1L2, ACER3, AC156455.2, TRIQK, PGCKA1, TENM1, ZNF518A, RP11-507M3.1,
MTX1, RPS11P6, SHISAL2A, FOXN3, DAB1, SLC51A, CLCN2, ANKMY1, LRRC74BNL, LRTOMT, AK7, SUZ12P1, HLA-L, LASP1NB, POLR1HASP, UHRF2P1, CASP8, ATCAY, REXO1L1P, SDHAP1, AC007040.11, RP11-526A4.1, PKD2L2, ZNF550, RP1-283E3.4,
HMGN2P46, JRK, SEC22B, RP11-820K3.3, PCDHA9, AMDHD1, CSPG4P11, LRRC37BP1, ELAPOR1, CASP8AP2, ZNF337, RP3-499B10.3, RP11-345P4.6, DYNC2LI1, KLK10, ZNF718, RIMKLBP2, ABC7-42404400C24.1, BMS1P4, AF011889.5, AC025335.1, SRARP, BPIFB1, CLLU1, CPB2,
BMS1P2, KCNJ13, EYS, RHEX, CROCCP2, ARIH2, ABCC2, RPL23AP32, PRKD3, LRRC36, GTF2IP7, RP1-274L7.4, SLC68A1, RNF103, Z97634.3, PDPK2P, AC083899.1, BMS1P17, PARGP1, ZNF512, DMXL2, SPATA21, INIP, ADAM20, UBE2Q2P1,
ZNF253, RP11-18B3.2, SPATA31C1, ANKRD36BP2, ZNF19, AC006116.20, CCL28, SLC7A14, GFOD3P, INSL6, PDXDC1, SGO2, SPECC1L-ADORA2A, ETF1P2, STAR, AC002429.5, KCNAB3, GSDMA, SUGT1, HSD17B13, ADAM20P1, ATP6AP1L, STRIP1, TWIST1, SLC9A4,
RP11-270M14.1, RSU1P3, MBL1P, RP11-308D16.2, SCML4, AC008686.1, IQCH, ZPR1P1, SLC24A4, ZFR2, BAGE2, RP11-515E23.1, TTPA, CFAP46, DISP1, RP13-33H18.1, SCUBE1, RP11-402K9.1, TIRAP, FXYD2, RBBP4P1, FAM161A, ALG1L2, SYNE4, AP1G1

Transcription factor: ZNF785 (zinc finger protein 785)
